GO term: nephron morphogenesis
Species: Homo sapiens
Database: Gene Ontology annotations
Description: The process in which the anatomical structures of the nephron are generated and organized. A nephron is the functional unit of the kidney.
Identifier: GO:0072028
Parent terms: is a anatomical structure morphogenesis; part of kidney morphogenesis; part of nephron development
Child terms with annotated genes: mesenchymal stem cell maintenance involved in nephron morphogenesis (1); comma-shaped body morphogenesis (4); S-shaped body morphogenesis (6); nephron epithelium morphogenesis (44); metanephric nephron morphogenesis (17)
Aspect: biological process
Evidence codes: IEA electronic annotation; ISS sequence or structural similarity

Genes annotated directly (1):
- SIX2 (SIX homeobox 2): involved in, ISS; IEA

Further genes annotated to more specific terms (43):
IRX1, LHX1, SIX1, FGF1, PKD2, IRX3, SALL1, HS3ST3A1, HOXA11, GREM1, LGR4, HES5, NOG, FOXD1, SOX8, SMO, IRX2, KLHL3, GPC3, TCF21, OSR1, GDNF, KIF26B, WNK4, PAX2,
CITED1, HS3ST3B1, NPNT, HOXD11, BMP4, PKD1, WNT11, SOX9, PAX8, TACSTD2, HES1, FGF2, GATA3, WT1, SHH, TMEM59L, MYC, BMP2
